# spondylo-megaepiphyseal-metaphyseal dysplasia

Organism: Homo sapiens
Source: GenCC gene-disease validity submissions

Genes (1):
- NKX3-2 (NK3 homeobox 2): moderate (autosomal recessive, Ambry Genetics); strong (autosomal recessive, Labcorp Genetics (formerly Invitae)) PMID:10449756 PMID:10886375; supportive (autosomal recessive, Orphanet) PMID:20004766; definitive (autosomal recessive, G2P); 1 more

Identifier: MONDO:0013228
